xanthine DNA N-glycosylase activity
Candida parapsilosis CDC317, Gene Ontology annotations

DNA N-glycosylase activity acting on deaminated guanine (xanthine).

Identifier: GO:0097508
Parent terms: is a deaminated base DNA N-glycosylase activity
Aspect: molecular function
Evidence codes: IEA electronic annotation

Genes annotated directly (1):
- CPAR2_206120 (uncharacterized protein): enables, IEA
